# positive regulation of protein maturation

Organism: Saccharomyces cerevisiae S288C
Source: Gene Ontology annotations
Aspect: biological process
Evidence codes: IMP mutant phenotype

Any process that activates or increases the frequency, rate or extent of protein maturation.

Genes annotated directly (2):
- HSE1 (ESCRT-0 subunit protein HSE1): involved in, IMP PMID:17543868
- VPS27 (ESCRT-0 subunit protein VPS27): involved in, IMP PMID:17543868

Further genes annotated to more specific terms (1):
PSD1

Identifier: GO:1903319
Synonyms: up regulation of protein maturation; up-regulation of protein maturation; upregulation of protein maturation
Parent terms: is a positive regulation of gene expression; is a positive regulation of protein metabolic process; is a regulation of protein maturation
Regulates: positively regulates protein maturation
Child terms with annotated genes: positive regulation of protein processing (1)
